# Progenitor cell, Liver, Hepatoblastoma

Organism: Homo sapiens
Source: CellMarker 2.0
Tissue: Liver
Condition: Hepatoblastoma

Marker genes (4):
- AFP (alpha fetoprotein): experiment (PMID 32240714)
- EPCAM (epithelial cell adhesion molecule): experiment (PMID 32240714)
- GPC3 (glypican 3): experiment (PMID 32240714)
- KRT19 (keratin 19): experiment (PMID 32240714)

Cell Ontology: CL:0011026
Papers: Epigenetic footprint enables molecular risk stratification of hepatoblastoma with clinical implications. Journal of hepatology 2020 (PMID 32240714)
